Disease: mitochondrial DNA depletion syndrome
Species: Saccharomyces cerevisiae S288C
Database: Alliance of Genome Resources disease annotations
Description: A mitochondrial metabolism disease that is characterized by significant reduction in mitochondrial DNA in affected tissues, resulting in impaired mtDNA-encoded protein synthesis and energy production in the affected tissues and organs.
Identifier: DOID:0070329
Synonyms: mitochondrial DNA depletion syndromes; mtDNA depletion syndrome
Parent terms: is a mitochondrial metabolism disease
Child terms with annotated genes: mitochondrial DNA depletion syndrome-21 (1); mitochondrial DNA depletion syndrome 17 (1); mitochondrial DNA depletion syndrome 18 (2); mitochondrial DNA depletion syndrome 19 (1); mitochondrial myopathy and ataxia (1); mitochondrial DNA depletion syndrome 3 (1); Alpers-Huttenlocher syndrome (2); mitochondrial DNA depletion syndrome 5 (1); mitochondrial DNA depletion syndrome 6 (1); mitochondrial DNA depletion syndrome 9 (1); mitochondrial DNA depletion syndrome 12a (3); Sengers syndrome (1); mitochondrial DNA depletion syndrome 12b (3); mitochondrial DNA depletion syndrome 14 (1); mitochondrial DNA depletion syndrome 15 (2); Mitochondrial DNA Depletion Syndrome, MNGIE Type (3)
Evidence codes: IEA electronic annotation; IMP mutant phenotype; ISS sequence or structural similarity

Associated genes (2):
- SYM1 (ethanol metabolism protein): implicated via orthology, IEA based on Mpv17 (Dme)
- DIC1 (Dic1p): implicated, IMP PMID:29211846; ISS based on SLC25A10 (Hsa) PMID:29211846

Further genes annotated to more specific terms (17):
MGM1, ABF2, DML1, PET9, AQY1, LSC1, RNR4, AAC1, ODC1, MIP1, AAC3, ODC2, NHP10, GUK1, LSC2, RNR2, MRM2
